Organism: Danio rerio
Source: Alliance of Genome Resources disease annotations
Evidence codes: IEA electronic annotation

Associated genes (1):
- mmaa (metabolism of cobalamin associated A): implicated via orthology, IEA based on MMAA (Hsa)

Disease: methylmalonic acidemia cblA type
A methylmalonic acidemia characterized by autosomal recessive inheritance, defects in the synthesis of AdoCbl, vitamin B12 therapy responsiveness and that has material basis in homozygous or compound heterozygous mutation in the MMAA gene on chromosome 4q31.
Identifier: DOID:0060742
Synonyms: cblA methylmalonic acidemia; cobalamin A disease; MACA; methylmalonic acidemia cb1A type; methylmalonic acidemia due to methylmalonyl-CoA mutase deficiency; methylmalonic aciduria (cobalamin deficiency) cblA type
Parent terms: is a methylmalonic acidemia
